Organism: Homo sapiens
Source: DSigDB
Evidence: text mining of abstracts

Genes named with it (2):
- DSC2 (desmocollin 2): PMID 23384417, 22173018, 23834375, 22465823, 23865822, 24822411
- OPTN (optineurin): PMID 22892124, 20682260, 21766844, 24915524, 20961099, 20599687

Compound: dimethyl dicarbonate
